GO term: organic hydroxy compound transport
Species: Mus musculus
Database: Gene Ontology annotations
Description: The directed movement of an organic hydroxy compound (organic alcohol) into, out of or within a cell, or between cells, by means of some agent such as a transporter or pore. An organic hydroxy compound is an organic compound having at least one hydroxy group attached to a carbon atom.
Identifier: GO:0015850
Synonyms: organic alcohol transport
Parent terms: is a transport
Child terms with annotated genes: serotonin secretion (9); bile acid and bile salt transport (31); lactate transport (9); polyol transmembrane transport (8); myo-inositol transport (4); sterol transport (84); pyridoxine transport (3); ethanolamine transport (4); retinol transport (3); aldosterone secretion (4); corticosterone secretion (2); catecholamine secretion (11); serotonin uptake (9); catecholamine uptake (12); doxorubicin transport (1)
Aspect: biological process
Evidence codes: IEA electronic annotation; IMP mutant phenotype; ISO sequence orthology

Genes annotated directly (4):
- Slc22a1 (solute carrier family 22 (organic cation transporter), member 1): involved in, ISO; IEA
- Slc18a2 (solute carrier family 18 (vesicular monoamine), member 2): involved in, IEA
- Slc18a1 (solute carrier family 18 (vesicular monoamine), member 1): involved in, IEA
- Slc22a3 (solute carrier family 22 (organic cation transporter), member 3): acts upstream of or within, IMP (has input 3-Methoxy-4-hydroxyphenylethyleneglycol; occurs in cortex; occurs in brain; has input homovanillic acid; occurs in cortex) PMID:18513366

Further genes annotated to more specific terms (178):
Abca1, Abca5, Abca7, Abca8a, Abca8b, Abcb11, Abcb1a, Abcb1b, Abcc2, Abcc3, Abcc4, Abcd3, Abcg1, Abcg4, Abcg5, Abcg8, Acacb, Agt, Apoa1, Apoa2, Apoa4, Apoa5, Apob, Apoc1, Apoc2,
Apoc3, Apoe, Apof, Apom, Aqp1, Aqp11, Aqp2, Aqp3, Aqp7, Aqp8, Aqp9, Arl8b, Arv1, Atp8b1, Cadps, Card6, Cav1, Cd300a, Cd36, Ceacam1, Ceacam2, Ces1a, Ces1e, Ces1f, Ces1g,
Cftr, Comt, Dctn1, Emb, Fabp1, Fcer1a, Fcer1g, Fcgr3, Flvcr1, Flvcr2, Gnat1, Gramd1a, Gramd1b, Gramd1c, Hnf1a, Ighe, Kcne2, Kcnq1, Kpna4, Lcat, Ldlr, Ldlrap1, Lipa, Lipc, Lipg,
Lrp6, Ly6e, Mapk15, Mip, Msr1, Mttp, Myc, Nisch, Npc1, Npc1l1, Npc2, Osbp, Osbpl1a, Osbpl2, P2rx1, Park7, Pip4k2a, Pltp, Prkn, Rab7, Ralbp1, Rbp4, Relch, Rilp, Scarb1,
Scp2, Selenom, Serac1, Slc10a1, Slc10a2, Slc10a3, Slc10a4, Slc10a5, Slc10a6, Slc10a7, Slc16a1, Slc16a3, Slc16a7, Slc18a3, Slc18b1, Slc19a2, Slc19a3, Slc22a2, Slc25a12, Slc26a6, Slc29a4, Slc2a13, Slc44a1, Slc44a2, Slc49a4,
Slc51a, Slc51b, Slc5a11, Slc5a12, Slc5a3, Slc5a8, Slc6a2, Slc6a3, Slc6a4, Slco1a1, Slco1a4, Slco1a5, Slco1a6, Slco1a7, Slco1a8, Slco1b2, Slco1c1, Slco2b1, Smpd1, Smpd3, Snord60, Soat1, Soat2, Spg11, Star,
Stard3, Stard3nl, Stard4, Stard5, Stra6, Stra6l, Stx12, Syk, Syt7, Tgm2, Tmem245, Tpcn2, Tsku, Tspo, Tspo2, Vapa, Vapb, Vip, Vps4a, Vps4b, Vps51, Vps52, Vps53, Vps54, Wnk4,
Xbp1, Xlr4a, Xlr4b
